Drug targets in DrugBank (Homo sapiens), target genes, then the drug

ALAD: 3-(2-Aminoethyl)-4-(Aminomethyl)Heptanedioic Acid
ALAD: 4,7-Dioxosebacic Acid
ALAD: 4-Oxosebacic Acid
ALAD: 5-Fluorolevulinic Acid
ALAD: 5-hydroxyvaleric acid
ALAD: Laevulinic Acid
ALAD: Porphobilinogen
ALAS1: Givosiran
ALAS1: Hemin
ALB, KLK1: Aniline
ALB, SLC15A1, SLC22A11, SLC15A2, SLC22A8, SLC22A7, SLC22A6: Cefotaxime
ALB: Evans blue
ALB: Gadobenic acid
ALB: Gadofosveset trisodium
ALB: Guaiacol
ALB: Iodipamide
ALB, PLA2G2E: Oxyphenbutazone
ALB: Patent Blue
ALB: Sodium lauryl sulfate
ALDH1A1, HMGCR, TRPM7, GSTZ1, TPI1, LGALS1, MSRA, PPIB, CAMK2A, AXIN1: 1,4-Dithiothreitol
ALDH1A2, ALDH1A1, RETSAT, RXRG, RDH8, DHRS3, DHRS4, ALDH1A3, RDH12, RDH11, RDH5, LRAT, RDH14, APOD, RDH13, PTGDS: Vitamin A
ALDH2, ALDH1A1, ALDH3B2, ALDH1B1: Calcium carbimide
ALDH2, TRPA1: Crotonaldehyde
ALDH2: Daidzin
ALDH2, RNASE1, DLG4, GAMT: Guanidine
ALDH2: Isoformononetin
ALDH3A2: Dipentamethylenethiuram disulfide
ALDH3A2, ALDH2, DBH: Disulfiram
ALDH5A1, SLC12A1: Chlormerodrin
ALDOA: 1,6-DI-O-PHOSPHONO-D-MANNITOL
ALDOA: N-(4-CHLOROPHENYL)-3-(PHOSPHONOOXY)NAPHTHALENE-2-CARBOXAMIDE
ALDOB, ALDOA: 1,6-Fructose Diphosphate (Linear Form)
ALDOB, ALDOA, TPI1: Dihydroxyacetone phosphate
ALDOB, PFKFB1: sn-glycerol 3-phosphate
ALK: ASP-3026
ALK: Alectinib
ALK: Ceritinib
ALK: Ensartinib
ALK: X-396
ALOX12B: VLX-1005
